GOBP_CYCLIC_NUCLEOTIDE_BIOSYNTHETIC_PROCESS
Mus musculus, MSigDB 2026.2.Mm, GO biological process

cyclic nucleotide biosynthetic process

Exact source: GO:0009190

Members (35):
Adcy1, Adcy10, Adcy2, Adcy3, Adcy4, Adcy5, Adcy6, Adcy7, Adcy8, Adcy9, Adcyap1, Adcyap1r1, Cartpt, Ednrb, Gucy1a1, Gucy1a2, Gucy1b1, Gucy1b2, Gucy2c, Gucy2d, Gucy2e, Gucy2f, Gucy2g, Nppa, Nppb,
Nppc, Npr1, Npr2, Npr3, Ntsr1, Ostn, Ptger2, Ptger3, Ptger4, Pth2
